Factor: STAT5A (signal transducer and activator of transcription 5A) (part 7 of 7)
Species: Homo sapiens
Database: GTRD 20.06
Method: at least one ChIP-seq meta-cluster of the factor in the promoter, -1000 to +100 bp from the transcription start site

Bound genes, continued:
SLC36A3 SLC36A4 SLC37A1 SLC37A2 SLC37A3 SLC37A4 SLC38A1 SLC38A10 SLC38A11 SLC38A12 SLC38A2 SLC38A2-AS1 SLC38A4 SLC38A4-AS1 SLC38A6 SLC38A7 SLC38A8 SLC39A1 SLC39A10 SLC39A11 SLC39A13 SLC39A13-AS1 SLC39A14 SLC39A3 SLC39A6
SLC39A7 SLC39A8 SLC39A9 SLC3A2 SLC40A1 SLC41A1 SLC41A2 SLC41A3 SLC43A2 SLC43A3 SLC44A1 SLC44A2 SLC44A3 SLC44A3-AS1 SLC45A1 SLC45A2 SLC45A3 SLC45A4 SLC45A4-AS1 SLC46A1 SLC46A3 SLC47A1 SLC47A1P1 SLC48A1 SLC49A3
SLC49A4 SLC4A1 SLC4A10 SLC4A11 SLC4A1AP SLC4A1APP2 SLC4A2 SLC4A4 SLC4A5 SLC4A7 SLC4A8 SLC4A8-AS1 SLC50A1 SLC51A SLC52A2 SLC5A1 SLC5A10 SLC5A2 SLC5A4-AS1 SLC5A5 SLC5A6 SLC60A1 SLC60A2 SLC60A2-DT SLC61A1
SLC66A2 SLC66A3 SLC67A1 SLC67A2 SLC68A1 SLC6A13 SLC6A20 SLC6A5 SLC6A6 SLC6A8 SLC6A9 SLC71A1 SLC71A2 SLC75A1 SLC7A1 SLC7A10 SLC7A11 SLC7A13 SLC7A5 SLC7A6 SLC7A6OS SLC7A7 SLC7A9 SLC8A1 SLC8A2
SLC8B1 SLC9A1 SLC9A3 SLC9A3-OT1 SLC9A5 SLC9A8 SLC9B1 SLC9B2 SLC9C2 SLC9D1 SLCO1A2 SLCO4A1 SLCO4C1 SLEAR SLF1 SLF2 SLFN11 SLFN12 SLFN12L SLFN13 SLFN5 SLFNL1 SLIRP SLIRP-OT1 SLIT1
SLIT2 SLIT3 SLMAP SLTM SLU7 SLX4 SLX4IP SLX9 SMAD1 SMAD2 SMAD3 SMAD3-AS1 SMAD4 SMAD5 SMAD6 SMAD7 SMAGP SMAP1 SMAP2 SMARCA2 SMARCA4 SMARCA5 SMARCAD1 SMARCAD1-DT SMARCAL1
SMARCB1 SMARCC1 SMARCC2 SMARCD1 SMARCD2 SMARCD3 SMARCE1 SMARCE1P3 SMBD1P SMC1A SMC1B SMC2 SMC3 SMC4 SMC6 SMCHD1 SMCO1 SMCO4 SMCR2 SMCR8 SMDT1 SMG1 SMG1P1 SMG1P3 SMG1P5
SMG5 SMG6 SMG7 SMG7-AS1 SMG8 SMG9 SMIM1 SMIM12 SMIM13 SMIM14 SMIM14-DT SMIM15 SMIM19 SMIM2-AS1 SMIM20 SMIM23 SMIM24 SMIM26 SMIM29 SMIM29-AS1 SMIM30 SMIM33 SMIM35 SMIM47 SMIM5
SMIM7 SMKR1 SMO SMOC1 SMPD1 SMPD2 SMPD3 SMPD4 SMPD4BP SMPD4P1 SMPDL3A SMR3A SMTN SMTNL2 SMUG1 SMURF2 SMYD1 SMYD2 SMYD3 SMYD5 SNAI1 SNAI3 SNAI3-AS1 SNAP23 SNAP23P1
SNAP29 SNAP47 SNAPC2 SNAPC3 SNAPC4 SNAPC5 SNAPIN SNCA SNCAIP SNCG SND1 SNF8 SNHG1 SNHG10 SNHG11 SNHG12 SNHG15 SNHG16 SNHG17 SNHG19 SNHG20 SNHG21 SNHG25 SNHG26 SNHG27
SNHG29 SNHG3 SNHG32 SNHG33 SNHG4 SNHG5 SNHG7 SNHG8 SNIP1 SNN SNORA13 SNORA14B SNORA15B-2 SNORA16A SNORA21 SNORA24 SNORA25 SNORA26 SNORA27 SNORA2C SNORA31 SNORA31B SNORA4 SNORA41B SNORA44
SNORA48 SNORA50C SNORA52 SNORA54 SNORA57 SNORA6 SNORA60 SNORA63 SNORA64 SNORA69 SNORA70J SNORA71E SNORA73A SNORA74A SNORA78 SNORA81 SNORA9 SNORD10 SNORD100 SNORD101 SNORD102 SNORD104 SNORD105 SNORD105B SNORD113-8
SNORD114-15 SNORD114-16 SNORD115-11 SNORD115-13 SNORD115-25 SNORD115-31 SNORD115-37 SNORD116-11 SNORD116-12 SNORD116-4 SNORD116-5 SNORD121A SNORD12C SNORD13 SNORD13P3 SNORD14B SNORD15A SNORD17 SNORD1C SNORD2 SNORD22 SNORD24 SNORD25 SNORD26 SNORD27
SNORD28 SNORD30 SNORD33 SNORD34 SNORD35A SNORD35B SNORD38A SNORD38B SNORD38D SNORD3J SNORD42B SNORD43 SNORD45A SNORD45C SNORD46 SNORD48 SNORD49A SNORD50B SNORD52 SNORD54 SNORD55 SNORD56 SNORD56B SNORD57 SNORD58A
SNORD58B SNORD59A SNORD60 SNORD65C SNORD71 SNORD83A SNORD83B SNORD84 SNORD86 SNORD87 SNORD88C SNORD95 SNRK SNRNP200 SNRNP25 SNRNP27 SNRNP35 SNRNP40 SNRNP70 SNRPA SNRPA1 SNRPA1-DT SNRPB SNRPB2 SNRPC
SNRPD1 SNRPD2 SNRPD3 SNRPE SNRPF SNRPF-DT SNRPG SNTB1 SNTB2 SNTG1 SNTG2 SNU13 SNUPN SNX1 SNX10 SNX11 SNX12 SNX13 SNX14 SNX15 SNX16 SNX17 SNX18 SNX19 SNX2
SNX20 SNX21 SNX24 SNX25 SNX27 SNX29 SNX29P2 SNX2P1 SNX3 SNX30-DT SNX33 SNX4 SNX5 SNX6 SNX8 SOAT1 SOBP SOCS1 SOCS2 SOCS2-AS1 SOCS3 SOCS3-DT SOCS4 SOCS5P3 SOCS7
SOD1 SOD1P1 SOD1P3 SOD2 SON SORBS1 SORBS2 SORBS2-AS1 SORBS3 SORCS1 SORCS2 SORCS3 SORCS3-AS1 SORD SORL1 SORT1 SOS1 SOS2 SOWAHC SOWAHD SOX10 SOX14 SOX2-OT SOX6 SOX7
SOX9-AS1 SP1 SP100 SP110 SP140 SP140L SP2 SP3 SP4 SP6 SP7 SP8 SP9 SPA17 SPACA4 SPACA6 SPACA7BP SPACA9 SPAG1 SPAG16 SPAG17 SPAG4 SPAG5 SPAG7 SPAG8
SPAG9 SPAM1 SPART SPART-AS1 SPAST SPATA1 SPATA12 SPATA13 SPATA17 SPATA17-AS1 SPATA2 SPATA20 SPATA21 SPATA24 SPATA2L SPATA31G1 SPATA31H1 SPATA32 SPATA4 SPATA41 SPATA6 SPATA7 SPATC1 SPATC1L SPATS1
SPATS2 SPATS2L SPC24 SPC25 SPCS1 SPCS2 SPCS3 SPCS3-AS1 SPDL1 SPDYA SPDYC SPECC1 SPECC1L SPECC1L-ADORA2A SPEF2 SPEG SPEN SPG11 SPG21 SPHAR SPHK1 SPHK2 SPI1 SPICE1 SPICP4
SPIDR SPIN1 SPIN2B SPIN3 SPIN4 SPINDOC SPINK4 SPINT1 SPINT1-AS1 SPINT2 SPINT3 SPIRE1 SPIRE2 SPMAP2 SPMIP6 SPMIP8 SPN SPNS1 SPNS2 SPNS3 SPOCD1 SPOCK2 SPOCK3 SPON2 SPOP
SPOPL SPPL2A SPPL2B SPPL3 SPRED1 SPRED2 SPRED3 SPRING1 SPRR2D SPRTN SPRY1 SPRY4 SPRYD3 SPRYD4 SPRYD7 SPSB1 SPSB4 SPTA1 SPTAN1 SPTB SPTBN1 SPTBN2 SPTBN4 SPTBN5 SPTLC1
SPTLC2 SPTLC3 SPTSSA SPTSSB SPTY2D1 SQLE SQOR SQSTM1 SRBD1 SRC SRCAP SRCAP-AS1 SRCIN1 SRD5A1 SRD5A2P1 SRD5A3 SRD5A3-AS1 SREBF1 SREBF2 SREK1 SREK1IP1 SRF SRFBP1 SRGAP1 SRGAP2
SRGAP3 SRGN SRI SRL SRM SRP14 SRP14-DT SRP19 SRP54 SRP68 SRP72 SRP9 SRPK1 SRPK2 SRPK3 SRPRA SRPRB SRPX2 SRR SRRD SRRM1 SRRM2 SRRM2-AS1 SRRM3 SRRM4
SRRM5 SRRT SRSF1 SRSF10 SRSF11 SRSF2 SRSF3 SRSF4 SRSF5 SRSF6 SRSF7 SRSF8 SRSF9 SRXN1 SS18 SS18L1 SS18L2 SSB SSBP1 SSBP2 SSBP3 SSBP4 SSC4D SSH1 SSH2
SSH3 SSMEM1 SSNA1 SSPN SSPN-AS1 SSR1 SSR2 SSR3 SSR4 SSR4P1 SSRP1 SSTR5-AS1 SSU72 SSU72-AS1 SSUH2 SSX2IP ST13 ST13P12 ST14 ST18 ST20 ST20-MTHFS ST3GAL1 ST3GAL2 ST3GAL3
ST3GAL4 ST3GAL5 ST3GAL6 ST6GAL1 ST6GALNAC1 ST6GALNAC2 ST6GALNAC2P1 ST6GALNAC5 ST6GALNAC6 ST6GALNAC6-1 ST7-AS2 ST7-OT4 ST7L ST8SIA2 ST8SIA4 ST8SIA6-AS1 STAB2 STAC3 STAG1 STAG1-DT STAG2 STAG3 STAG3L3 STAG3L4 STAG3L5P
STAM2 STAMBP STAMBPL1 STAP1 STAP2 STARD13 STARD13-AS STARD3 STARD3NL STARD4 STARD4-AS1 STARD6 STARD7 STARD9 STAT1 STAT2 STAT3 STAT4-AS1 STAT5A STAT5B STAT6 STATH STAU1 STAU2 STAU2-AS1
STC2 STEAP1 STEAP3 STEAP4 STEEP1 STIM1 STIM2 STIM2-AS1 STIMATE STIMATE-MUSTN1 STING1 STIP1 STK10 STK11 STK11IP STK16 STK17B STK24 STK25 STK26 STK3 STK31 STK32B STK32C STK33
STK35 STK36 STK38 STK38L STK4 STK4-DT STK40 STKLD1 STMN1 STMN3 STMP1 STN1 STOML1 STOML2 STON1 STON2 STOX1 STOX2 STPG1 STPG2 STRA6 STRADA STRADB STRBP STRIP1
STRIP2 STRN3 STRN4 STT3A STT3A-AS1 STT3B STUB1 STUB1-DT STX10 STX11 STX12 STX16 STX16-NPEPL1 STX17 STX18 STX18-AS1 STX1A STX1B STX2 STX3 STX4 STX5 STX5-DT STX6 STX8
STXBP1 STXBP2 STXBP3 STXBP4 STXBP5 STXBP5-AS1 STXBP5L STXBP6 STYK1 STYX STYXL1 STYXL2 SUB1 SUCLA2 SUCLA2-AS1 SUCLG1 SUCLG2 SUCLG2-DT SUCO SUDS3 SUFU SUGCT SUGP1 SUGP2 SUGT1
SUGT1-DT SUGT1P1 SUGT1P4-STRA6LP-CCDC180 SULF2 SULT1A1 SULT1A2 SULT1B1 SULT6B1 SUMF2 SUMO1 SUMO2 SUMO2P19 SUMO3 SUN1 SUN2 SUN3 SUOX SUPT16H SUPT16HP1 SUPT20H SUPT20HL1 SUPT3H SUPT4H1 SUPT5H SUPT6H
SUPT7L SUPV3L1 SURF1 SURF2 SURF4 SURF6 SUSD1 SUSD3 SUSD4 SUSD6 SUV39H1 SUZ12 SVBP SVEP1 SVIL SVIP SVOPL SWAP70 SWI5 SWT1 SYAP1 SYBU SYCE2 SYCP1 SYCP2L
SYDE1 SYDE2 SYF2 SYK SYMPK SYN1 SYN2 SYNAGE SYNCRIP SYNE1 SYNE2 SYNE3-AS1 SYNGAP1 SYNGR2 SYNGR3 SYNGR4 SYNJ1 SYNPO SYNPO2 SYNPO2L SYNPO2L-AS1 SYNRG SYPL2 SYS1 SYS1-DBNDD2
SYT1 SYT11 SYT12 SYT16 SYT17 SYT3 SYT4 SYT5 SYT7 SYT8 SYT9 SYT9-AS1 SYTL1 SYTL3 SYVN1 SZRD1 SZT2 TAAR6 TAB1 TAB2 TAB3 TAC4 TACC1 TACC3 TACO1
TACR1 TACR2 TADA1 TADA2A TADA2B TADA3 TAF1 TAF10 TAF11 TAF11L12 TAF12 TAF13 TAF13P2 TAF15 TAF1B TAF1C TAF1D TAF2 TAF4 TAF4B TAF5 TAF5L TAF6 TAF6L TAF7
TAF8 TAF9 TAF9B TAFA1 TAFA2 TAFAZZIN TAGAP TAGAP-AS1 TAGLN2 TAL1 TAMM41 TANC1 TANGO2 TANK TAOK1 TAOK2 TAOK3 TAP1 TAP2 TAPBPL TAPT1 TAPT1-AS1 TARBP1 TARBP2 TARDBP
TARS1 TARS2 TARS3 TAS1R1 TAS1R3 TAS2R3 TAS2R30 TAS2R43 TAS2R7 TASL TASOR TASOR2 TASP1 TAT-AS1 TATDN1 TATDN1P1 TATDN2 TATDN3 TAX1BP1 TAX1BP1-AS1 TBATA TBC1D1 TBC1D10A TBC1D10B TBC1D10C
TBC1D12 TBC1D13 TBC1D14 TBC1D15 TBC1D16 TBC1D17 TBC1D19 TBC1D2 TBC1D20 TBC1D22A TBC1D22B TBC1D23 TBC1D24 TBC1D25 TBC1D26 TBC1D29P TBC1D2B TBC1D30 TBC1D31 TBC1D32 TBC1D3P5 TBC1D4 TBC1D5 TBC1D8 TBC1D8-AS1
TBC1D8B TBC1D9 TBC1D9B TBCA TBCB TBCC TBCCD1 TBCD TBCK TBILA TBK1 TBKBP1 TBL1X TBL1XR1 TBL2 TBL3 TBP TBPL1 TBPL2 TBX1 TBX10 TBX18 TBX22 TBX3 TBX4
TBX6 TBXA2R TBXAS1 TC2N TCAF1 TCAIM TCEA1 TCEA2 TCEANC2 TCERG1 TCF12 TCF24 TCF25 TCF3 TCF4 TCF7 TCF7L2 TCFL5 TCHP TCIRG1 TCN1 TCOF1 TCP1 TCP11 TCP11L1
TCP11L2 TCP1P2 TCTA TCTN1 TCTN2 TCTN3 TDH TDO2 TDP1 TDP2 TDRD12 TDRD3 TDRD7 TDRD9 TDRG1 TDRKH TDRKH-AS1 TEAD1 TEAD3 TEC TECPR1 TECPR2 TECR TECRP2 TECTA
TEDC1 TEDC2 TEF TEFM TEKT1 TEKT2 TEKT3 TEKT4P3 TEKTIP1 TELO2 Telomerase-vert TEN1 TEN1-CDK3 TENM1 TENM2 TENM4 TENM4-AS1 TENT2 TENT4A TENT4B TENT5A TENT5B TENT5C-DT TERB2 TERC
TERF1 TERF2 TERLR1 TES TESC TESK1 TESK2 TESMIN TESPA1 TET1 TET2 TET3 TEX10 TEX101 TEX14 TEX14BP TEX2 TEX261 TEX30 TEX35 TEX38 TEX41 TEX48 TEX51 TEX52
TEX9 TF TFAM TFAP2A TFAP2E-AS1 TFAP4 TFB1M TFB2M TFCP2 TFDP1 TFDP2 TFE3 TFEB TFF2 TFG TFIP11 TFIP11-DT TFPT TFR2 TFRC TG TGDS TGFA TGFB1 TGFB1I1
TGFB2 TGFB3 TGFBI TGFBR1 TGFBR2 TGFBR3 TGFBR3L TGFBRAP1 TGIF1 TGIF2 TGIF2-RAB5IF TGM1 TGM2 TGM5 TGM7 TGOLN2 TGS1 TH THADA THAP1 THAP10 THAP11 THAP12 THAP2 THAP3
THAP4 THAP5 THAP6 THAP8 THAP9 THAP9-AS1 THBS1 THBS2 THBS3 THBS3-AS1 THBS4 THEM4 THEM6 THEMIS THEMIS2 THNSL1 THNSL2 THOC1 THOC2 THOC3 THOC5 THOC6 THOC7 THOP1 THPO
THRA THRAP3 THSD4 THSD4-AS1 THTPA THUMPD1 THUMPD2 THUMPD3 THUMPD3-AS1 THYN1 TIA1 TIAL1 TIAM1 TIAM1-AS1 TICAM2 TICRR TIE1 TIFAB TIFAB-AS1 TIGAR TIGD1 TIGD2 TIGD3 TIGD4 TIGD5
TIGD6 TIGD7 TILRLS TIMCC TIMD4 TIMM10 TIMM10B TIMM13 TIMM17A TIMM17B TIMM21 TIMM22 TIMM23 TIMM23B TIMM29 TIMM44 TIMM50 TIMM8B TIMM9 TIMMDC1 TIMP1 TIMP2 TINAG TINCR TINF2
TIPARP TIPE1 TIPE2 TIPIN TIPRL TIRAP TJAP1 TJP1 TJP2 TJP3 TK1 TK2 TKFC TKT TKTL1 TLCD1 TLCD3A TLCD3B TLCD4 TLCD4-RWDD3 TLCD5 TLE1 TLE1-DT TLE2 TLE3
TLE4 TLE5 TLE6 TLK1 TLK2 TLL2 TLN1 TLN2 TLN2-AS2 TLNRD1 TLR1 TLR12P TLR4 TLR5 TLR6 TLR9 TLX3 TM2D1 TM2D2 TM2D3 TM4SF1 TM4SF18 TM4SF19-AS1 TM6SF2 TM7SF2
TM7SF3 TM9SF1 TM9SF2 TM9SF3 TM9SF4 TMA16 TMA7 TMBIM1 TMBIM4 TMBIM6 TMC1 TMC2 TMC4 TMC5-AS1 TMC6 TMC8 TMCC1 TMCC1-DT TMCC2 TMCC3 TMCO1 TMCO4 TMCO5A TMCO6 TMED1
TMED10 TMED2 TMED4 TMED5 TMED7 TMED7-TICAM2 TMED8 TMED9 TMEFF1 TMEM100 TMEM101 TMEM102 TMEM106A TMEM106B TMEM107 TMEM108 TMEM11 TMEM11-DT TMEM116 TMEM117 TMEM120A TMEM120B TMEM121 TMEM123 TMEM125
TMEM126A TMEM126B TMEM127 TMEM128 TMEM129 TMEM130 TMEM131 TMEM131L TMEM132A TMEM132B TMEM132D TMEM132D-AS1 TMEM134 TMEM135 TMEM138 TMEM139 TMEM140 TMEM143 TMEM147 TMEM147-AS1 TMEM14A TMEM14B TMEM14B-DT TMEM14C TMEM150A
TMEM150B TMEM154 TMEM156 TMEM160 TMEM161A TMEM161B TMEM161B-DT TMEM164 TMEM165 TMEM167A TMEM167B TMEM167B-DT TMEM168 TMEM169 TMEM170A TMEM170B TMEM175 TMEM176A TMEM177 TMEM179 TMEM179B TMEM18 TMEM18-DT TMEM182 TMEM183A
TMEM183BP TMEM184A TMEM184B TMEM184C TMEM185A TMEM185B TMEM186 TMEM187 TMEM190 TMEM192 TMEM198 TMEM198B TMEM200A TMEM201 TMEM203 TMEM204 TMEM205 TMEM208 TMEM209 TMEM214 TMEM215 TMEM216 TMEM217 TMEM218 TMEM219
TMEM222 TMEM223 TMEM229B TMEM230 TMEM231 TMEM232 TMEM233 TMEM234 TMEM237 TMEM238L TMEM239 TMEM240 TMEM242 TMEM243 TMEM245 TMEM248 TMEM250 TMEM252 TMEM252-DT TMEM254 TMEM255B TMEM256 TMEM258 TMEM259 TMEM260
TMEM263 TMEM263-DT TMEM266 TMEM266-AS1 TMEM267 TMEM268 TMEM269 TMEM274P TMEM30A-DT TMEM30CP TMEM31 TMEM33 TMEM35B TMEM37 TMEM38A TMEM38B TMEM39A TMEM39B TMEM40 TMEM41A TMEM41B TMEM43 TMEM44 TMEM50A TMEM50B
TMEM51 TMEM51-AS1 TMEM51-AS2 TMEM52 TMEM52B TMEM53 TMEM59 TMEM59L TMEM60 TMEM62 TMEM63A TMEM63B TMEM64 TMEM65 TMEM67 TMEM68 TMEM69 TMEM70 TMEM71 TMEM72 TMEM72-AS1 TMEM79 TMEM82 TMEM86A TMEM87A
TMEM87B TMEM8B TMEM9 TMEM91 TMEM94 TMEM97 TMEM9B TMF1 TMIE TMIGD2 TMOD1 TMOD2 TMPO TMPO-AS1 TMPOP2 TMPPE TMPRSS11F TMPRSS13 TMPRSS15 TMPRSS3 TMPRSS4 TMPRSS6 TMPRSS9 TMSB10 TMSB4X
TMSB4XP4 TMT1A TMT1B TMTC1 TMTC2 TMTC3 TMTC4 TMUB1 TMUB2 TMX1 TMX2 TMX2-CTNND1 TMX3 TMX4 TNC TNF TNFAIP1 TNFAIP2 TNFAIP3 TNFAIP6 TNFAIP8 TNFRSF10A TNFRSF10A-DT TNFRSF10B TNFRSF10B-AS1
TNFRSF10C TNFRSF10D TNFRSF11A TNFRSF11B TNFRSF12A TNFRSF13B TNFRSF13C TNFRSF14 TNFRSF18 TNFRSF19 TNFRSF1A TNFRSF21 TNFRSF25 TNFRSF4 TNFRSF6B TNFRSF8 TNFRSF9 TNFSF10 TNFSF11 TNFSF12 TNFSF12-TNFSF13 TNFSF13 TNFSF13B TNFSF14 TNFSF8
TNFSF9 TNIK TNIP1 TNIP2 TNK1 TNK2 TNKS TNKS2-DT TNNI2 TNNI3 TNNI3K TNNT1 TNNT3 TNPO1 TNPO2 TNPO3 TNRC18 TNRC6A TNRC6B TNRC6C TNRC6C-AS1 TNS1 TNS1-AS1 TNS2 TNS2-AS1
TNS4 TNXB TOB1 TOB1-AS1 TOB2 TOE1 TOGARAM1 TOGARAM2 TOLLIP TOLLIP-DT TOM1 TOM1L2 TOMM20 TOMM20L TOMM22 TOMM34 TOMM40 TOMM40L TOMM5 TOMM6 TOMM7 TOMM70 TONSL TOP1 TOP1MT
TOP2A TOP2B TOP3A TOP3B TOP6BL TOPAZ1 TOPBP1 TOR1A TOR1AIP1 TOR2A TOR3A TOR4A TOX2 TOX4 TP53 TP53AIP1 TP53BP1 TP53BP2 TP53I13 TP53I3 TP53INP1 TP53INP2 TP53RK TP53TG1 TP63
TP73-AS2 TPCN1 TPD52 TPD52L1 TPD52L2 TPGS1 TPGS2 TPH2 TPI1 TPI1P2 TPK1 TPM1 TPM2 TPM3 TPM4 TPMT TPP1 TPP2 TPPP3 TPR TPRA1 TPRG1 TPRKB TPRN TPRXL
TPSG1 TPSP2 TPST1 TPST2 TPT1 TPTE2P7 TPTEP1 TPX2 TRA2A TRA2B TRABD TRABD-AS1 TRABD2B TRADD TRAF1 TRAF2 TRAF3 TRAF3IP2-AS1 TRAF3IP3 TRAF4 TRAF5 TRAF6 TRAF7 TRAFD1 TRAIP
TRAJ1 TRAJ2 TRAJ23 TRAJ29 TRAJ31 TRAJ33 TRAJ34 TRAJ37 TRAJ53 TRAJ7 TRAJ9 TRAK1 TRAK2 TRAM1 TRAM2 TRAM2-AS1 TRANK1 TRAP1 TRAPPC1 TRAPPC10 TRAPPC11 TRAPPC12 TRAPPC13 TRAPPC14 TRAPPC2
TRAPPC2B TRAPPC2L TRAPPC3 TRAPPC4 TRAPPC5 TRAPPC6A TRAPPC6B TRAPPC8 TRAPPC9 TRARG1 TRAV17 TRAV27 TRAV29DV5 TRAV34 TRAV41 TRAV8-3 TRBJ2-1 TRBJ2-2 TRBJ2-2P TRBJ2-3 TRBJ2-4 TRBJ2-5 TRBJ2-6 TRBJ2-7 TRBV10-3
TRBV11-2 TRBV12-5 TRBV27 TRBV3-1 TRBV6-4 TRBV6-5 TRBV7-3 TRBV7-4 TRBV8-1 TRCR1 TRD-AS1 TRDJ4 TRDMT1 TRDV2 TREM1 TREML1 TREML2 TREML4 TRERF1 TREX1 TREX2 TRG-AS1 TRGJ2 TRGJP TRGJP1
TRGJP2 TRGV1 TRGV2 TRGV7 TRHR TRIAP1 TRIB1 TRIB2 TRIB3 TRIM13 TRIM14 TRIM15 TRIM17 TRIM2 TRIM21 TRIM22 TRIM23 TRIM24 TRIM25 TRIM26 TRIM27 TRIM28 TRIM29 TRIM31 TRIM32
TRIM33 TRIM34 TRIM35 TRIM36 TRIM37 TRIM38 TRIM39 TRIM4 TRIM41 TRIM44 TRIM46 TRIM47 TRIM5 TRIM52 TRIM54 TRIM55 TRIM56 TRIM58 TRIM59 TRIM59-IFT80 TRIM6 TRIM6-TRIM34 TRIM62 TRIM65 TRIM66
TRIM67 TRIM68 TRIM69 TRIM7 TRIM75 TRIM8 TRIM9 TRIML2 TRIO TRIOBP TRIP10 TRIP11 TRIP12 TRIP13 TRIP4 TRIP6 TRIQK TRIR TRIT1 TRMO TRMT1 TRMT10A TRMT10B TRMT10C TRMT11
TRMT112 TRMT112P2 TRMT13 TRMT1L TRMT2A TRMT44 TRMT5 TRMT6 TRMT61A TRMT61B TRMU TRNP1 TRNT1 TRO TROAP TRPA1 TRPC4AP TRPC6 TRPM1 TRPM2 TRPM3 TRPM4 TRPM6 TRPM7 TRPM8
TRPS1 TRPT1 TRPV1 TRPV2 TRPV3 TRPV5 TRUB1 TRUB2 TSACC TSC1 TSC2 TSC22D1 TSC22D2 TSC22D3 TSC22D4 TSEN15 TSEN2 TSEN34 TSEN54 TSFM TSG101 TSGA10 TSHR TSHZ1 TSHZ2
TSKU TSKU-AS1 TSLIG1 TSLIG2 TSLIG3B TSLIG3C TSN TSNARE1 TSNAX TSNAX-DISC1 TSNAX-DT TSNAXIP1 TSPAN10 TSPAN12 TSPAN14 TSPAN16 TSPAN17 TSPAN2 TSPAN3 TSPAN31 TSPAN32 TSPAN33 TSPAN4 TSPAN5 TSPAN9-IT1
TSPO TSPOAP1 TSPOAP1-AS1 TSPY26P TSPYL1 TSPYL2 TSR1 TSR3 TSSC4 TSSK2 TSSK3 TSSK6 TST TSTD1 TSTD2 TSTD3 TTBK1 TTBK2 TTC12 TTC12-DT TTC13 TTC14 TTC14-DT TTC16 TTC17
TTC19 TTC21A TTC21B TTC22 TTC23 TTC23L TTC23L-AS1 TTC24 TTC27 TTC28-AS1 TTC29 TTC3 TTC31 TTC32 TTC33 TTC38 TTC39A TTC39A-AS1 TTC39B TTC39C TTC39C-AS1 TTC4 TTC41P TTC5 TTC6
TTC7A TTC7B TTC7B-AS1 TTC7B-AS2 TTC8 TTC9 TTC9-DT TTC9C TTF1 TTF2 TTI1 TTI2 TTK TTL TTLL11 TTLL3 TTLL4 TTLL5 TTLL7 TTLL9 TTN TTPA TTPAL TTTY14 TTYH1
TTYH2 TUBA1A TUBA1B TUBA1C TUBA3FP TUBA4A TUBA4B TUBA8 TUBAP14 TUBB TUBB2A TUBB3 TUBB4A TUBB4B TUBB4BP5 TUBB6 TUBD1 TUBE1 TUBG1 TUBGCP2 TUBGCP3 TUBGCP5 TUBGCP6 TUFM TUFT1
TULP1 TULP3 TULP4 TUSC2 TUSC3 TUT1 TUT4 TVP23A TVP23B TVP23C TVP23C-CDRT4 TWF1 TWF2 TXK TXLNA TXLNB TXN TXN2 TXNDC11 TXNDC12-AS1 TXNDC15 TXNDC16 TXNDC17 TXNDC2 TXNDC5
TXNDC9 TXNIP TXNL1 TXNL4A TXNL4B TXNRD1 TXNRD2 TYK2 TYMP TYMS TYSND1 TYW1 TYW1B TYW2 TYW3 TYW5 TZMP1 U2AF1L4 U2AF2 U2SURP U2SURP-AS1 U47924.1 U47924.2 U62631.1 UACA
UAP1 UAP1L1 UBA1 UBA2 UBA3 UBA5 UBA52 UBA6 UBA6-DT UBA7 UBAC1 UBAC2 UBAC2-AS1 UBALD1 UBALD2 UBAP1 UBAP2 UBAP2L UBASH3A UBASH3B UBB UBC UBE2A UBE2B UBE2D1
UBE2D2 UBE2D3 UBE2E1 UBE2E2-DT UBE2E3 UBE2F UBE2F-SCLY UBE2G1 UBE2G2 UBE2H UBE2I UBE2J1 UBE2J2 UBE2K UBE2L3 UBE2L5 UBE2L6 UBE2M UBE2N UBE2O UBE2Q1 UBE2Q2 UBE2Q2P1 UBE2QL1 UBE2R2
UBE2S UBE2T UBE2V1 UBE2V1P4 UBE2V2 UBE2W UBE2Z UBE3A UBE3B UBE3C UBE3D UBE4A UBE4B UBFD1 UBIAD1 UBL3 UBL4A UBL5 UBL7 UBL7-DT UBN1 UBN2 UBOX5 UBP1 UBQLN1
UBQLN1-AS1 UBQLN3 UBQLN4 UBR1 UBR2 UBR3 UBR4 UBR5 UBR7 UBTD1 UBTD2 UBTF UBXN1 UBXN10 UBXN11 UBXN2A UBXN4 UBXN6 UBXN7 UBXN8 UCA1 UCHL3 UCHL5 UCK1 UCK2
UCKL1 UCMA UCN2 UCP1 UCP2 UCP3 UEVLD UFC1 UFD1 UFD1-AS1 UFL1 UFM1 UFSP1 UGCG UGDH UGDH-AS1 UGGT1 UGGT2 UGP2 UGT1A5 UGT2B11-AS1 UHRF1 UHRF2 UIMC1 ULBP1
ULBP2 ULK1 ULK2 ULK3 ULK4 UMAD1 UMPS UNC119 UNC119B UNC13A UNC13B UNC13D UNC45A UNC45B UNC50 UNC5A UNC5B UNC5C UNC79 UNC80 UNC93B1 UNK UNKL UPF1 UPF2
UPF3A UPK2 UPK3B UPP1 UPP2 UQCC2 UQCC3 UQCC4 UQCC6 UQCR10 UQCR11 UQCRC1 UQCRC2 UQCRC2P1 UQCRFS1 UQCRH UQCRQ URB1 URB2 URI1 URM1 UROC1 UROD UROS USB1
USE1 USF1 USF2 USF3 USH1G USHBP1 USO1 USP1 USP10 USP11 USP12 USP13 USP14 USP15 USP16 USP19 USP2 USP2-AS1 USP20 USP21 USP21P2 USP22 USP24 USP25 USP28
USP3 USP3-AS1 USP30 USP31 USP32 USP33 USP34 USP34-DT USP35 USP36 USP37 USP38 USP38-DT USP39 USP4 USP40 USP42 USP43 USP45 USP46 USP47 USP48 USP49 USP51 USP53
USP54 USP6 USP6NL USP7 USP7-AS1 USP7P1 USP8 USP9X USPL1 UST UTP11 UTP18 UTP20 UTP23 UTP25 UTP3 UTP4 UTP6 UTRN UTS2B UTS2R UVRAG UVSSA UXS1 UXT
UXT-AS1 VAC14 VAC14-AS1 VAMP1 VAMP2 VAMP3 VAMP4 VAMP5 VAMP7 VAMP8 VANGL1 VANGL2 VAPA VAPB VARS1 VARS2 VASH1 VASH2 VASN VASP VAT1 VAV1 VAV2 VAV3 VAX1
VAX2 VBP1 VCAM1 VCAN VCAN-AS1 VCF1 VCF2 VCL VCP VCPIP1 VCPKMT VDAC1 VDAC1P13 VDAC2 VDAC3 VDR VEGFA VENTX VENTXP1 VEPH1 VESTAR VEZF1 VEZT VGF VGLL2
VGLL3 VGLL4 VHL VIL1 VILL VIM VIM-AS1 VIPAS39 VIPR1 VIPR2 VIRMA VIRMA-DT VKORC1 VLDLR VLDLR-AS1 VMA12 VMA22 VMAC VMP1 VN1R11P VN1R71P VNN1 VOPP1 VPS11 VPS13A-AS1
VPS13B VPS13B-DT VPS13C VPS13D VPS16 VPS18 VPS25 VPS26A VPS26B VPS26BP1 VPS26C VPS28 VPS29 VPS33A VPS33B VPS33B-DT VPS35 VPS35L VPS36 VPS37A VPS37B VPS37C VPS37D VPS39 VPS41
VPS45 VPS4A VPS4B VPS51 VPS52 VPS53 VPS54 VPS72 VPS8 VPS9D1 VPS9D1-AS1 VRK1 VRK2 VRK3 VRTN VSIG10 VSIG2 VSNL1 VSTM1 VSX2 VTA1 VTCN1 VTI1A VTI1B VTN
VTRNA1-1 VTRNA1-2 VTRNA1-3 VWA3A VWA3B VWA5A VWA5B1 VWA5B2 VWA7 VWA8 VWA8-AS1 VWCE VWDE VXN WAC WAPL WAPL-DT WARS1 WARS1P1 WARS2 WARS2-AS1 WAS WASF2 WASF5P WASHC2A
WASHC2C WASHC2FP WASHC3 WASHC5 WASL WASL-DT WBP1 WBP11 WBP2 WBP2NL WDCP WDFY1 WDFY2 WDFY3 WDHD1 WDPCP WDR1 WDR11 WDR11-DT WDR12 WDR13 WDR17 WDR18 WDR19 WDR24
WDR25 WDR26 WDR27 WDR3 WDR31 WDR35 WDR35-DT WDR36 WDR37 WDR38 WDR4 WDR41 WDR43 WDR44 WDR45 WDR45B WDR46 WDR47 WDR48 WDR49 WDR5 WDR53 WDR54 WDR59 WDR6
WDR62 WDR7 WDR70 WDR73 WDR74 WDR75 WDR77 WDR81 WDR82 WDR83 WDR83OS WDR87 WDR87BP WDR89 WDR90 WDR91 WDR93 WDSUB1 WDTC1 WEE1 WEE2-AS1 WFDC10B WFDC11 WFDC21P WFDC3
WFDC5 WFIKKN1 WHR1 WHRN WHSC1L2P WIPF1 WIPF2 WIPI1 WIZ WNK1 WNK2 WNK4 WNT1 WNT10A WNT10B WNT11 WNT2B WNT5B WNT9B WRAP53 WRAP73 WRNIP1 WSB1 WSCD1 WT1
WT1-AS WTAP WWC1 WWC2-AS1 WWOX WWP1 WWP2 WWTR1 WWTR1-AS1 XAB2 XAGE5 XBP1 XDH XKR6 XKR9 XNDC1N XPA XPC XPNPEP1 XPNPEP2 XPNPEP3 XPO1 XPO4 XPO5 XPO6
XPO7 XPOT XPOTP1 XPR1 XRCC1 XRCC3 XRCC4 XRCC5 XRCC6 XRN1 XRN2 XRRA1 XTBD1 XXYLT1 XXYLT1-AS1 XYLB XYLT1 XYLT2 YAF2 YAP1 YARS1 YARS2 YBEY YBX1 YBX1P4
YBX1P7 YBX3 YDJC YEATS4 YES1 YIF1A YIF1B YIPF1 YIPF2 YIPF3 YIPF4 YIPF7 YJU2 YJU2B YKT6 YLPM1 YME1L1 YOD1 YPEL1 YPEL2 YPEL3 YPEL3-DT YPEL4 YRDC YRDCP3
YTHDC1 YTHDC2 YTHDF1 YTHDF2 YTHDF3 YWHAB YWHAE YWHAG YWHAH YWHAQ YWHAZ YY1 YY1AP1 Y_RNA Z82217.1 Z82244.2 Z83851.2 Z93241.1 Z93930.2 Z93930.3 Z97192.1 Z97353.2 Z97653.1 Z98752.4 Z98884.1
Z99572.1 ZACN ZAR1L ZBBX ZBED11 ZBED2 ZBED3 ZBED3-AS1 ZBED4 ZBED5 ZBED5-AS1 ZBED6 ZBED8L ZBP1 ZBTB1 ZBTB10 ZBTB11-AS1 ZBTB12 ZBTB14 ZBTB16 ZBTB17 ZBTB20 ZBTB20-AS4 ZBTB22 ZBTB25
ZBTB26 ZBTB3 ZBTB32 ZBTB34 ZBTB35 ZBTB37 ZBTB38 ZBTB4 ZBTB40 ZBTB41 ZBTB42 ZBTB43 ZBTB44 ZBTB44-DT ZBTB45 ZBTB48 ZBTB49 ZBTB5 ZBTB6 ZBTB7A ZBTB7B ZBTB7C ZC2HC1A ZC2HC1B ZC2HC1C
ZC3H10 ZC3H11A ZC3H12A ZC3H12C ZC3H14 ZC3H15 ZC3H18 ZC3H3 ZC3H4 ZC3H6 ZC3H7A ZC3H7B ZC3H8 ZC3HAV1 ZC3HC1 ZC4H2 ZCCHC10P1 ZCCHC17 ZCCHC18 ZCCHC2 ZCCHC24 ZCCHC4 ZCCHC7 ZCCHC8 ZCCHC9
ZCRB1 ZCWPW1 ZCWPW2 ZDHHC12 ZDHHC13 ZDHHC14 ZDHHC16 ZDHHC17 ZDHHC18 ZDHHC19 ZDHHC2 ZDHHC20 ZDHHC22 ZDHHC23 ZDHHC24 ZDHHC3 ZDHHC4 ZDHHC5 ZDHHC6 ZDHHC7 ZDHHC8 ZDHHC9 ZEB1 ZEB1-AS1 ZEB2
ZEB2-AS1 ZER1 ZFAND2A ZFAND2A-DT ZFAND2AP1 ZFAND2B ZFAND3 ZFAND3-DT ZFAND4 ZFAND5 ZFAS1 ZFAT ZFC3H1 ZFHX2 ZFHX3 ZFHX3-AS1 ZFHX4 ZFP1 ZFP14 ZFP28 ZFP28-DT ZFP3-DT ZFP30 ZFP36 ZFP36L1
ZFP36L2 ZFP37 ZFP41 ZFP42 ZFP57 ZFP62 ZFP64 ZFP69 ZFP69B ZFP82 ZFP90 ZFP91 ZFP91P1 ZFPL1 ZFPM2 ZFR ZFTRAF1 ZFY ZFYVE1 ZFYVE19 ZFYVE21 ZFYVE26 ZFYVE27 ZFYVE28 ZFYVE9
ZGPAT ZGRF1 ZHX1 ZHX1-C8orf76 ZHX2 ZHX3 ZIC1 ZIC2 ZIC4 ZIM2 ZIM2-AS1 ZKSCAN1 ZKSCAN2 ZKSCAN2-DT ZKSCAN3 ZKSCAN4 ZKSCAN5 ZKSCAN7 ZKSCAN8 ZMAT2 ZMAT4 ZMAT5 ZMIZ1 ZMIZ1-AS1 ZMIZ2
ZMPSTE24 ZMYM1 ZMYM2 ZMYM3 ZMYM5 ZMYM6 ZMYND10 ZMYND19 ZMYND8 ZNF10 ZNF100 ZNF101 ZNF106 ZNF112 ZNF114 ZNF12 ZNF121 ZNF132 ZNF133 ZNF136 ZNF138 ZNF140 ZNF141 ZNF142 ZNF143
ZNF143-AS1 ZNF148 ZNF155 ZNF16 ZNF160 ZNF165 ZNF169 ZNF174 ZNF175 ZNF18 ZNF180 ZNF181 ZNF184 ZNF185 ZNF189 ZNF19 ZNF195 ZNF2 ZNF20 ZNF200 ZNF202 ZNF205 ZNF207 ZNF211 ZNF212
ZNF213 ZNF213-AS1 ZNF215 ZNF217 ZNF219 ZNF221 ZNF222 ZNF223 ZNF224 ZNF225 ZNF225-AS1 ZNF226 ZNF227 ZNF23 ZNF230 ZNF230-DT ZNF232 ZNF232-AS1 ZNF234 ZNF235 ZNF236 ZNF236-DT ZNF24 ZNF248 ZNF25
ZNF25-DT ZNF250 ZNF251 ZNF252P ZNF252P-AS1 ZNF254 ZNF256 ZNF26 ZNF260 ZNF263 ZNF266 ZNF267 ZNF268 ZNF271P ZNF274 ZNF276 ZNF277 ZNF280B ZNF280C ZNF280D ZNF282 ZNF284 ZNF285 ZNF286A ZNF287
ZNF292 ZNF295-AS1 ZNF296 ZNF3 ZNF300P1 ZNF302 ZNF304 ZNF311 ZNF316 ZNF317P1 ZNF318 ZNF319 ZNF320 ZNF321P ZNF322 ZNF324 ZNF324B ZNF326 ZNF329 ZNF331 ZNF333 ZNF334 ZNF335 ZNF337 ZNF337-AS1
ZNF33A ZNF33B ZNF34 ZNF341 ZNF341-AS1 ZNF343 ZNF345 ZNF35 ZNF350 ZNF354A ZNF354B ZNF354C ZNF358 ZNF362 ZNF365 ZNF367 ZNF37BP ZNF37CP ZNF382 ZNF383 ZNF384 ZNF385A ZNF385B ZNF385C ZNF391
ZNF394 ZNF395 ZNF396 ZNF397 ZNF398 ZNF407 ZNF407-AS1 ZNF408 ZNF41 ZNF410 ZNF414 ZNF416 ZNF417 ZNF419 ZNF420 ZNF423 ZNF425 ZNF426 ZNF426-DT ZNF428 ZNF43 ZNF430 ZNF431 ZNF432 ZNF433
ZNF433-AS1 ZNF436 ZNF436-AS1 ZNF438 ZNF439 ZNF44 ZNF440 ZNF442 ZNF443 ZNF444 ZNF446 ZNF45 ZNF451 ZNF454 ZNF460 ZNF460-AS1 ZNF461 ZNF467 ZNF470 ZNF470-DT ZNF473 ZNF473-AS1 ZNF473CR ZNF48 ZNF484
ZNF487 ZNF490 ZNF491 ZNF493 ZNF497 ZNF500 ZNF501 ZNF503-AS1 ZNF506 ZNF507 ZNF510 ZNF511 ZNF511-PRAP1 ZNF512 ZNF513 ZNF514 ZNF516 ZNF517 ZNF518A ZNF524 ZNF525 ZNF526 ZNF527 ZNF528 ZNF528-AS1
ZNF529 ZNF529-AS1 ZNF532 ZNF536 ZNF540 ZNF541 ZNF546 ZNF547 ZNF550 ZNF552 ZNF554 ZNF555 ZNF556 ZNF557 ZNF558 ZNF559 ZNF559-ZNF177 ZNF560 ZNF561 ZNF561-AS1 ZNF562 ZNF563 ZNF564 ZNF565 ZNF566
ZNF566-AS1 ZNF567 ZNF568 ZNF569 ZNF56P ZNF57 ZNF570 ZNF571 ZNF571-AS1 ZNF572 ZNF573 ZNF574 ZNF576 ZNF577 ZNF578 ZNF579 ZNF580 ZNF581 ZNF582 ZNF582-DT ZNF583 ZNF584 ZNF585A ZNF585B ZNF586
ZNF587 ZNF587B ZNF589 ZNF592 ZNF593 ZNF594 ZNF594-DT ZNF596 ZNF597 ZNF605 ZNF606 ZNF606-AS1 ZNF608 ZNF609 ZNF610 ZNF611 ZNF613 ZNF614 ZNF615 ZNF616 ZNF618 ZNF619 ZNF620 ZNF621 ZNF622
ZNF623 ZNF624 ZNF625 ZNF627 ZNF629 ZNF638 ZNF639 ZNF641 ZNF644 ZNF646 ZNF649-AS1 ZNF652 ZNF653 ZNF654 ZNF655 ZNF66 ZNF665 ZNF667 ZNF667-AS1 ZNF668 ZNF669 ZNF670 ZNF670-ZNF695 ZNF671 ZNF672
ZNF674 ZNF674-AS1 ZNF675 ZNF680 ZNF687 ZNF687-AS1 ZNF688 ZNF689 ZNF691 ZNF691-DT ZNF692 ZNF692-DT ZNF695 ZNF696 ZNF697 ZNF699 ZNF7 ZNF70 ZNF701 ZNF703 ZNF704 ZNF706 ZNF71 ZNF710 ZNF713
ZNF717 ZNF721 ZNF724 ZNF726 ZNF736 ZNF737 ZNF738 ZNF74 ZNF740 ZNF746 ZNF747 ZNF747-DT ZNF749 ZNF75A ZNF76 ZNF763 ZNF764 ZNF767P ZNF768 ZNF77 ZNF770 ZNF772 ZNF773 ZNF774 ZNF775
ZNF776 ZNF778 ZNF778-DT ZNF780A ZNF780B ZNF782 ZNF784 ZNF785 ZNF786 ZNF787 ZNF789 ZNF79 ZNF790 ZNF790-AS1 ZNF791 ZNF792 ZNF799 ZNF8 ZNF8-DT ZNF8-ERVK3-1 ZNF800 ZNF805 ZNF808 ZNF814 ZNF821
ZNF823 ZNF826P ZNF829 ZNF83 ZNF830 ZNF831 ZNF833P ZNF836 ZNF837 ZNF839 ZNF84 ZNF84-DT ZNF841 ZNF843 ZNF85 ZNF850 ZNF850-DT ZNF852 ZNF862 ZNF865 ZNF875 ZNF879 ZNF880 ZNF888 ZNF890P
ZNF892 ZNF91 ZNF93 ZNFX1 ZNHIT1 ZNHIT2 ZNHIT6 ZNRD2 ZNRF1 ZNRF2 ZNRF3 ZNRF4 ZP2 ZP4 ZPBP ZPBP2 ZPLD1 ZPLD2P ZPR1 ZRANB2-DT ZRANB3 ZRSR2 ZSCAN1 ZSCAN12 ZSCAN16
ZSCAN16-AS1 ZSCAN18 ZSCAN20 ZSCAN21 ZSCAN22 ZSCAN23 ZSCAN25 ZSCAN26 ZSCAN30 ZSCAN31 ZSCAN32 ZSCAN5A ZSCAN5A-AS1 ZSCAN9 ZSWIM1 ZSWIM2 ZSWIM3 ZSWIM4 ZSWIM6 ZSWIM7 ZSWIM8 ZSWIM9 ZUP1 ZW10 ZWILCH
ZWINT ZXDC ZYX ZYXP1 ZZEF1 ZZZ3
